Organism: Homo sapiens
Source: Harmonizome dataset Pathway Commons Protein-Protein Interactions
Set type: interacting protein
Association: protein-protein associations from low-throughput or high-throughput protein-protein interaction data
Measurement: association by data aggregation

Genes (35):
- DLST (dihydrolipoamide S-succinyltransferase)
- PRTN3 (proteinase 3)
- DDOST (dolichyl-diphosphooligosaccharide--protein glycosyltransferase non-catalytic subunit)
- FANCG (FA complementation group G)
- CTSG (cathepsin G)
- GLB1 (galactosidase beta 1)
- GBA1 (glucosylceramidase beta 1)
- CKMT1A (creatine kinase, mitochondrial 1A)
- TPP1 (tripeptidyl peptidase 1)
- ARL8B (ARF like GTPase 8B)
- SLC25A5 (solute carrier family 25 member 5)
- ALPP (alkaline phosphatase, placental)
- CAPN6 (calpain 6)
- AZU1 (azurocidin 1)
- ATP6V1B2 (ATPase H+ transporting V1 subunit B2)
- ATP6V1A (ATPase H+ transporting V1 subunit A)
- A2M (alpha-2-macroglobulin)
- GAPDH (glyceraldehyde-3-phosphate dehydrogenase)
- ATP5F1B (ATP synthase F1 subunit beta)
- CYP11A1 (cytochrome P450 family 11 subfamily A member 1)
- HSPA5 (heat shock protein family A (Hsp70) member 5)
- APOD (apolipoprotein D)
- SRC (SRC proto-oncogene, non-receptor tyrosine kinase)
- ACTB (actin beta)
- GUSB (glucuronidase beta)
- SLC25A6 (solute carrier family 25 member 6)
- MAOA (monoamine oxidase A)
- ATP5F1A (ATP synthase F1 subunit alpha)
- ATP6V0D1 (ATPase H+ transporting V0 subunit d1)
- VDAC1 (voltage dependent anion channel 1)
- HSPD1 (heat shock protein family D (Hsp60) member 1)
- ASAH1 (N-acylsphingosine amidohydrolase 1)
- SCARB2 (scavenger receptor class B member 2)
- MPO (myeloperoxidase)
- STS (steroid sulfatase)

Gene set: CYP19A1
cytochrome P450, family 19, subfamily A, polypeptide 1. This gene encodes a member of the cytochrome P450 superfamily of enzymes. The cytochrome P450 proteins are monooxygenases which catalyze many reactions involved in drug metabolism and synthesis of cholesterol, steroids and other lipids. This protein localizes to the endoplasmic reticulum and catalyzes the last steps of estrogen biosynthesis. Mutations in this gene can result in either increased or decreased aromatase activity; the associated phenotypes suggest that estrogen functions both as a sex steroid hormone and in growth or differentiation. Alternative splicing results in multiple transcript variants. [provided by RefSeq, May 2014] (NCBI Entrez Gene Database, 1588)
Link: http://www.ncbi.nlm.nih.gov/gene/1588
